# lung epithelium development (GO:0060428)

Organism: Rattus norvegicus
Source: miEAA, GO Annotations indirect mature

microRNAs (5):
- rno-let-7d-3p
- rno-miR-200a-5p
- rno-miR-181a-5p
- rno-miR-200b-5p
- rno-miR-200c-5p
